# regulation of neuron projection development

Organism: Homo sapiens
Source: Harmonizome dataset GO Biological Process Annotations 2015
Set type: biological process

Any process that modulates the rate, frequency or extent of neuron projection development. Neuron projection development is the process whose specific outcome is the progression of a neuron projection over time, from its formation to the mature structure. A neuron projection is any process extending from a neural cell, such as axons or dendrites (collectively called neurites). (Gene Ontology, GO_0010975)

Genes (289):
ABL2, ACSL6, ACTR3, ADCY6, ADCYAP1, AKT1, AMIGO1, ANAPC2, ANKRD1, APOE, ARF6, ARHGAP35, ARHGAP4, ARHGDIA, ARHGEF1, ARSB, ATF1, ATP8A2, AVIL, BARHL2, BDNF, BMP5, BMP7, BMPR2, CACNA1A,
CAMK1, CAMK1D, CAMK2B, CAPRIN1, CAPRIN2, CBFA2T2, CCDC88A, CDC20, CDC50A, CDH4, CDK5, CDK5R1, CDKL3, CDKL5, CFL1, CFL2, CHN1, CHRNA3, CHRNB2, CIB1, CIT, CNR1, CNTN1, CNTN2, COBL,
CPEB3, CRP, CTTN, CUL7, CUX1, CUX2, CXCL12, DAB1, DAB2IP, DBN1, DCC, DGUOK, DISC1, DIXDC1, DNM2, DPYSL2, DPYSL3, DRAXIN, DSCAM, DVL1, EFNA1, ENC1, EPHA3, EPHA4, EPHB2,
EPHB3, FBXW8, FES, FEZ1, FGF13, FGFR1, FIG4, FKBP1B, FKBP4, FN1, FRMD7, FYN, GATA3, GDI1, GFAP, GFI1, GOLGA4, GORASP1, GPRASP3, GPRC5B, GRID2, GRIN1, GSK3B, HDAC2, HGF,
IL1RAPL1, IL2, ILK, INPP5J, ISLR2, IST1, ITGA3, ITGB1, ITM2C, ITPKA, KANK1, KATNA1, KATNB1, KEL, KIAA0319, KIDINS220, KIF13B, KLK6, KLK8, KNDC1, LGALS1, LIMK1, LINGO1, LMTK1, LPAR1,
LPAR3, LRP4, LRP8, LRRC4C, LRRK2, LTK, LYN, LZTS1, MACF1, MAG, MAGI2, MAP1B, MAPT, MARK2, MBP, MEF2C, MEGF8, METRN, MGLL, MOB2, MT3, NCS1, NDEL1, NDNF, NDRG4,
NEDD4, NEFL, NEFM, NEGR1, NEURL1, NEUROG3, NGEF, NGF, NGFR, NKX6-1, NLGN1, NLGN3, NPTN, NR2E1, NR2F1, NRCAM, NRP1, NSMF, NTN1, NTRK1, NTRK2, NTRK3, NUMBL, OBSL1, OMG,
PACSIN1, PAFAH1B1, PAK3, PALM, PAQR3, PAX6, PDLIM5, PLK2, PLK5, PLXNA3, PLXNA4, PLXNB1, PLXNB2, PMP22, POU3F2, PQBP1, PREX1, PRKCI, PRKD1, PSEN1, PTEN, PTK2, PTK2B, PTK6, PTK7,
PTPRD, PTPRG, PTPRO, RAB11A, RAB17, RAP1A, RAP1GAP2, RAP2A, RAPGEF1, RAPGEF2, RELN, RET, RHOA, RND2, RNF6, ROBO1, ROBO2, RTN4, RTN4R, RUFY3, SARM1, SCARF1, SCN1B, SDC2, SEMA3A,
SEMA3F, SEMA4D, SEMA4F, SEMA5A, SEMA7A, SERPINF1, SETX, SEZ6, SHANK1, SHANK3, SHOX2, SIPA1L1, SKIL, SLC39A12, SLIT1, SLIT2, SMAD1, SNAP25, SNAPIN, SNX3, SPART, SPHK1, SPOCK1, SPP1, SRCIN1,
SRF, SRGAP2C, SS18L1, SSH1, SSH2, SSH3, STK11, STK24, STK25, STMN2, SYNGAP1, TBR1, TBX6, TENM3, THY1, TIAM1, TLX2, TNFRSF12A, TNIK, TNR, TRIM67, TRPV2, TRPV4, TTL, TWF2,
UBE2V2, ULK1, ULK2, ULK4, VEGFA, VIM, VLDLR, WDR36, WNT3, WNT3A, WNT5A, WNT7A, XK, YWHAH

Link: http://amigo.geneontology.org/amigo/term/GO:0010975
